# SIBDL

Organism: Caenorhabditis elegans
Source: Alliance of Genome Resources curated wild-type expression

Receives a few synapses in the ring, has a posteriorly directed process that runs sublaterally

Genes expressed here (40):
- acr-15 (Acetylcholine receptor subunit alpha-type acr-15): (Nematoda Life Stage, in situ reporter) PMID:17081982
- acr-16 (Acetylcholine receptor subunit alpha-type acr-16): (Nematoda Life Stage, in situ reporter) PMID:17081982
- ceh-100 (Homeobox domain-containing protein): (L4 larva Ce, expression assay) PMID:32814896
- ceh-21 (Homeobox protein ceh-21): (L4 larva Ce, in situ reporter) PMID:32814896
- ceh-24 (Homeobox protein ceh-24): (2-fold embryo Ce, in situ reporter) PMID:28846083; (adult Ce, in situ reporter) PMID:28846083; 9 more
- ceh-30 (Homeobox protein ceh-30): (L4 larva Ce, in situ reporter) PMID:32814896
- ceh-38 (Homeobox protein ceh-38;One cut domain family member): (L4 larva Ce, in situ reporter) PMID:32814896
- ceh-39 (Homeobox protein ceh-39): (L4 larva Ce, in situ reporter) PMID:32814896
- ceh-41 (Homeobox domain-containing protein): (L4 larva Ce, in situ reporter) PMID:32814896
- ceh-44 (Homeobox protein cut-like ceh-44): (L4 larva Ce, expression assay) PMID:32814896
- ceh-48 (One cut domain family member): (L4 larva Ce, in situ reporter) PMID:32814896
- ceh-58 (Homeobox domain-containing protein): (L4 larva Ce, expression assay) PMID:32814896
- ceh-74 (Homeobox domain-containing protein): (L4 larva Ce, in situ reporter) PMID:32814896
- ceh-82 (Homeobox domain-containing protein): (L4 larva Ce, in situ reporter) PMID:32814896
- ceh-88 (Homeobox domain-containing protein): (L4 larva Ce, in situ reporter) PMID:32814896
- ceh-89 (Homeodomain-only protein): (L4 larva Ce, expression assay) PMID:32814896
- cho-1 (High-affinity choline transporter 1): (Nematoda Life Stage, in situ reporter) PMID:33378642; (Nematoda Life Stage, in situ reporter) PMID:26705699
- dop-2 (Dopamine receptor 2): (Nematoda Life Stage, in situ reporter) PMID:33378642; (Nematoda Life Stage, in situ reporter) PMID:14568548
- fax-1 (Nuclear hormone receptor family member fax-1): (Nematoda Life Stage, immunohistochemistry) PMID:16183052
- glr-4 (GLutamate Receptor family (AMPA)): (Nematoda Life Stage, in situ reporter) PMID:11222641; (Nematoda Life Stage, in situ reporter) PMID:33378642
- glr-5 (GLutamate Receptor family (AMPA)): (Nematoda Life Stage, in situ reporter) PMID:11222641
- grk-2 (G protein-coupled receptor kinase 2): (Nematoda Life Stage, in situ reporter) PMID:28968387
- inx-12 (Innexin-12): (Nematoda Life Stage, in situ reporter) PMID:19621339
- inx-9 (Innexin): (Nematoda Life Stage, in situ reporter) PMID:19621339
- lim-4 (LIM/homeobox protein lim-4): (L4 larva Ce, in situ reporter) PMID:32814896
- lin-41 (Protein lin-41): (Nematoda Life Stage, expression assay) PMID:35622497
- nmr-1 (LITAF domain-containing protein): (Nematoda Life Stage, in situ reporter) PMID:33378642
- rig-6 (Contactin rig-6): (Nematoda Life Stage, in situ reporter) PMID:19341471
- sax-3 (Protein sax-3): (Nematoda Life Stage, in situ reporter) PMID:33378642; (Nematoda Life Stage, in situ reporter) PMID:9458046
- ser-2 (G-protein coupled receptors family 1 profile domain-containing protein;Tyramine receptor Ser-2): (Nematoda Life Stage, in situ reporter) PMID:33378642
- syg-1 (Ig-like domain-containing protein;Synaptogenesis protein syg-1): (Nematoda Life Stage, in situ reporter) PMID:19341471
- tmc-1 (Transmembrane channel-like protein 1): (Nematoda Life Stage, in situ reporter) PMID:25695879
- unc-17 (Vesicular acetylcholine transporter unc-17): (Nematoda Life Stage, in situ reporter) PMID:26705699
- unc-36 (Voltage-dependent calcium channel unc-36): (Nematoda Life Stage, in situ reporter) PMID:16838374
- unc-42 (Homeobox protein unc-42): (Nematoda Life Stage, immunohistochemistry) PMID:10207148; (Nematoda Life Stage, in situ reporter) PMID:26705699; 3 more
- unc-7 (Innexin;Innexin unc-7): (Nematoda Life Stage, in situ reporter) PMID:19621339
- unc-9 (Innexin;Innexin unc-9): (Nematoda Life Stage, in situ reporter) PMID:19621339
- vab-8 (Kinesin-like protein vab-8): (Nematoda Life Stage, immunohistochemistry) PMID:9581759
- zag-1 (Zinc finger E-box-binding homeobox protein zag-1): (L4 larva Ce, in situ reporter) PMID:32814896
- zfh-2 (Zinc Finger and Homeobox;Zinc finger homeobox protein 4;Zinc finger protein): (L4 larva Ce, expression assay) PMID:32814896

Identifier: WBbt:0004981
Parent terms: is a lateral ganglion left neuron; is a SIB; is a head neuron
